Curated Gene Ontology annotations of one organism
Evidence codes: EXP inferred from experiment; IDA direct assay

rolling circle single-stranded viral DNA replication (biological process, GO:0039684)
- DNA-R (Master replication protein): involved in, IDA PMID:11161286

symbiont-mediated cell-to-cell migration in host (biological process, GO:0106259)
- DNA-M (Movement and RNA silencing protein): involved in, EXP PMID:19816653

Organism: Banana bunchy top virus isolate Autralia
